GO term: sodium:phosphate symporter activity
Species: Escherichia coli K-12
Database: Gene Ontology annotations
Description: Enables the transfer of a solute or solutes from one side of a membrane to the other according to the reaction: Na+(out) + phosphate(out) = Na+(in) + phosphate(in).
Identifier: GO:0005436
Synonyms: sodium/phosphate symporter activity
Parent terms: is a phosphate transmembrane transporter activity; is a solute:sodium symporter activity
Aspect: molecular function
Evidence codes: IEA electronic annotation

Genes annotated directly (1):
- yjbB (putative inorganic phosphate export protein YjbB): enables, IEA
